# decreased circulating levels of thyroid hormone

Organism: Mus musculus
Source: Mouse Genome Informatics, Mammalian Phenotype annotations of single-gene genotypes

reduced concentration of hormones in the blood that are synthesized and secreted by the thyroid

Genes whose perturbation gives this phenotype (4):
- Foxe1 (forkhead box E1): Foxe1<tm1Rdl>/Foxe1<tm1Rdl> PMID:9697704
- Ttr (transthyretin): Ttr<tm1Wsb>/Ttr<tm1Wsb> PMID:8384721
- Tshr (thyroid stimulating hormone receptor): Tshr<tm1Rmar>/Tshr<tm1Rmar> PMID:12432094
- Trhr (thyrotropin releasing hormone receptor): Trhr<tm1Bau>/Trhr<tm1Bau> PMID:25490146

Further genes annotated to more specific terms (40):
Cxcr2 Pdyn Slc26a7 Ucp1 Crym Trh Arrdc3 Edn2 Dio3 Duox2 Akt1 htd Ncf2 Oat Tg Vgf Duoxa2 Runx2 Thrb Slc5a5 Pnpla7 Pomc Tpst2 Sirt1 Lhx3
Itprid2 Slc30a10 Gcnt4 Slc16a2 Ncor1 Frk B4galt1 Igsf1 Thra Ap1g1 Pax8 Ghr Gdap2 Med1 Cand2

Identifier: MP:0003351
Synonyms: reduced circulating levels of thyroid hormone
Parent terms: is a abnormal thyroid hormone level; is a decreased circulating hormone level
Child terms with annotated genes: decreased circulating thyroxine level (39); decreased circulating triiodothyronine level (19)
